Organism: Xenopus tropicalis
Source: Alliance of Genome Resources disease annotations
Evidence codes: IEA electronic annotation

Associated genes (1):
- tubb2b (tubulin beta 2B class IIb): implicated via orthology, IEA based on TUBB2A (Hsa)

Disease: complex cortical dysplasia with other brain malformations 5
A complex cortical dysplasia with other brain malformations that has material basis in autosomal dominant inheritance of heterozygous mutation in the tubulin beta 2A class IIa (TUBB2A) gene on chromosome 6p25.
Identifier: DOID:0090135
Synonyms: CDCBM5
Parent terms: is a autosomal dominant disease; is a complex cortical dysplasia with other brain malformations
